# autosomal recessive nonsyndromic deafness 2

Organism: Mus musculus
Source: Rat Genome Database disease ontology annotations
Evidence codes: IAGP association of genotype and phenotype; ISO sequence orthology

An autosomal recessive nonsyndromic deafness that has material basis in mutation in the MYO7A gene on chromosome 11q13.

Genes annotated directly (1):
- Myo7a (myosin VIIA): IAGP from MouseDO; ISO from CTD; ISO from OMIM; 1 more

Identifier: DOID:0110477
Synonyms: autosomal recessive deafness 2; AUTOSOMAL RECESSIVE NONSYNDROMIC HEARING LOSS 2; DFNB2; neurosensory nonsyndromic recessive deafness 2; NSRD2
Parent terms: is a autosomal recessive nonsyndromic deafness
